# cGMP metabolic process

Organism: Homo sapiens
Source: Harmonizome dataset GO Biological Process Annotations 2023
Set type: biological process
Association: gene-biological process associations from curated gene annotations
Measurement: association by literature curation

The chemical reactions and pathways involving cyclic GMP, guanosine 3',5'-phosphate. (Gene Ontology, GO_0046068)

Genes (12):
GUCY1A1 GUCY1B1 GUCY2C GUCY2D GUCY2F NPPA NPPB NPPC NPR1 NPR2 PDE2A PDE9A

Link: http://amigo.geneontology.org/amigo/term/GO_0046068
